# Brachydactyly type A2

Organism: Homo sapiens
Source: Enrichr library Rare Diseases AutoRIF ARCHS4 Predictions
Set type: genes associated with a disease
Resource: https://amp.pharm.mssm.edu/geneshot/

Genes (200):
ABCB5 AC000367.1 ADAM12 ALG14 AMOTL1 ANGPTL2 ARHGEF10 ARID3A BACE2 BMP1 BPNT1 BTBD7P1 CCBE1 CD248 CD276 CD81 CEP43 CHST3 CHST5 CILP2 CKAP4 CLDN11 CLMP COL5A2 COL6A1
COL6A2 COL6A3 COLEC12 COMMD4 CPZ CSNK1E CTD-2062F14.2 CTD-2299E8.1 CTNNB1 CTSK CYP11A1 CYP11B1 CYP17A1 CYP21A2 CYP26A1 DAB2 DDR2 DHCR24 DSEL EEF1A1P31 EFEMP2 EMX2 FADS3 FAM124A FBLN1
FBN2 FDX1 FERMT2 FGF2 FGF8 FKBP10 FREM2 FSTL1 FSTL3 GANC GATA6 GBP1P1 GCM1 GDNF GMFB GPR143 GPX8 GRAMD1B GREM1 GTF2IP13 HAS2 HMG20B HMGN1P14 HNRNPA1P40 HNRNPA1P54
HS3ST1 HSD3B2 HTATSF1P1 HYCC1 IBA57 IRF2BPL ITGB5 JCAD KANK2 KIRREL1 KLLN KXD1 LAMA1 LAMB1 LAMB2 LAMC1 LDLR LOXL1 LOXL2 LPIN3 LYPD4 LYVE1 MARCKSL1P2 MARVELD1 MEMO1
MIX23 MIXL1 MLANA MMP14 MMP2 MPZL1 MRGPRF MTHFD2P1 MXRA7 MYO10 NABP1 NEUROD2 NFATC4 NID2 NR2F6 NR5A1 NRK NTNG1 NUBPL NXN OCA2 P3H2 PARVA PCDHB1 PLA2R1
PLAG1 PLD5 PLEKHA3 PMEL PPARA PPM1N PTGIR PTPN14 PXDN RAB12 RASSF8 RCN1 RECK RHBDF1 RHOBTB3 RNF122 RP11-154D6.2 RP11-179A10.2 RP11-24B13.2 RP11-292B8.2 RP11-324H7.1 RP11-354K4.1 RP11-358L22.2 RP11-38O23.4 RP11-484L7.1
RP11-628J14.1 RP11-694O4.1 RP11-93O17.2 RP5-928E24.4 RPS6KA6 RPSAP48 RRN3P3 SALL4 SCARB1 SCARF2 SCUBE1 SDC3 SERPINE2 SERPINH1 SH3PXD2B SHOX SLC16A6 SLC24A5 SLC25A48 SLC2A4 SLC45A2 SLC60A2P1 SMAD6 SOCS2 SPATA4
SRGAP1 ST3GAL4 SULT2A1 SVEP1 SYDE1 SYT12 TBC1D16 TBC1D7 TBX3 TEAD3 TFAP2A TIMP2 TMEM158 TMEM98 TMTC1 TTPAL TWIST2 TYRP1 VASN VAT1 VEGFC VLDLR ZBTB3 ZNF414 ZNF688
